Organism: Homo sapiens
Source: DisGeNET, curated associations
Class: Disease or Syndrome

Associated genes (36):
- APOB (apolipoprotein B): score 0.50; CTD; 2 papers
- APOE (apolipoprotein E): score 0.50; CTD; 1 papers
- LPA (lipoprotein(a)): score 0.50; CTD; 1 papers
- NOS3 (nitric oxide synthase 3): score 0.50; CTD; 2 papers
- ADRB1 (adrenoceptor beta 1): score 0.48; CTD; 1 papers
- AGT (angiotensinogen): score 0.40; CTD; 1 papers
- ALB (albumin): score 0.40; CTD; 1 papers
- APOC3 (apolipoprotein C3): score 0.40; CTD; 1 papers
- CETP (cholesteryl ester transfer protein): score 0.40; CTD; 1 papers
- CRP (C-reactive protein): score 0.40; CTD; 2 papers
- CST3 (cystatin C): score 0.40; CTD; 1 papers
- ACE (angiotensin I converting enzyme): score 0.40; CTD; 3 papers
- EDN1 (endothelin 1): score 0.40; CTD; 1 papers
- GH1 (growth hormone 1): score 0.40; CTD; 1 papers
- HP (haptoglobin): score 0.40; CTD; 1 papers
- ICAM1 (intercellular adhesion molecule 1): score 0.40; CTD; 2 papers
- LPL (lipoprotein lipase): score 0.40; CTD; 1 papers
- MPO (myeloperoxidase): score 0.40; CTD; 1 papers
- MTHFR (methylenetetrahydrofolate reductase): score 0.40; CTD; 2 papers
- NPPB (natriuretic peptide B): score 0.40; CTD; 1 papers
- PON1 (paraoxonase 1): score 0.40; CTD; 2 papers
- PTGS2 (prostaglandin-endoperoxide synthase 2): score 0.40; CTD; 1 papers
- CCL2 (C-C motif chemokine ligand 2): score 0.40; CTD; 1 papers
- VCAM1 (vascular cell adhesion molecule 1): score 0.40; CTD; 2 papers
- VWF (von Willebrand factor): score 0.40; CTD; 1 papers
- CBS (cystathionine beta-synthase): score 0.39; CTD; 1 papers
- CYP2C19 (cytochrome P450 family 2 subfamily C member 19): score 0.39; CTD; 1 papers
- NPY (neuropeptide Y): score 0.39; CTD; 1 papers
- SELE (selectin E): score 0.39; CTD; 2 papers
- SORT1 (sortilin 1): score 0.38; CTD; 1 papers
- PON2 (paraoxonase 2): score 0.37; CTD; 1 papers
- GPX1 (glutathione peroxidase 1): score 0.36; CTD; 1 papers
- GRK2 (G protein-coupled receptor kinase 2): score 0.34; CTD; 1 papers
- GRK5 (G protein-coupled receptor kinase 5): score 0.32; CTD; 1 papers
- SLC12A2 (solute carrier family 12 member 2): score 0.30; CTD; 1 papers
- TNNT2 (troponin T2, cardiac type): score 0.30; CTD; 1 papers

Disease: Cardiovascular Diseases
UMLS: C0007222
